Organism: Homo sapiens
Source: Enrichr library Rummagene signatures
Set type: gene sets mined from supplementary tables of open-access papers
Resource: https://rummagene.com/

Labelled up (1221):
AANAT, ABHD11, ABHD14A, ABHD16B, ABHD4, ABHD6, ABI3, ACBD4, ACO2, ACOT1, ACOT2, ACOT7, ACSM2A, ACSM2B, ACTA2, ACY1, ADAD2, ADAM10, ADAM19, ADAM28, ADAT3, ADD3, ADGRE2, ADGRE5, ADGRF4,
ADH1A, ADH1B, ADH1C, ADH4, ADO, ADRA2A, ADRB1, AGPAT1, AGRN, AIFM2, AJM1, AKIP1, AKR1B10, AKR1B15, AKR1C1, AKR1C2, AKR1C3, AKR1C4, ALB, ALDH16A1, ALDOB, ALOX5, ALPG, ALPI, ALPL,
ALPP, ALYREF, AMH, AMIGO2, ANGPTL4, ANKRD49, ANKRD9, ANO8, ANP32B, ANTKMT, ANXA2R, AOAH, AP1S2, AP3S2, APBB2, APOC3, AQP3, ARFRP1, ARG1, ARHGAP23, ARHGAP25, ARHGAP6, ARID3B, ARL16, ARL2,
ARMC5, ARPC5L, ARPIN, ASB16, ASIC2, ASPHD1, ASS1, ASTN2, ATP2B3, ATP6V1D, ATP8B1, ATRAID, BAG1, BAIAP2L1, BCAR1, BCAS3, BCL7C, BCL9L, BEX1, BEX2, BEX3, BHLHA9, BHLHE23, BICDL2, BIRC5,
BLOC1S1, BMI1, BMP2, BNIP3L, BOK, BORCS6, BPIFB2, BRINP1, BRWD3, BTG4, BUB3, C1QA, C1QB, C2CD4D, C4BPA, C8G, C8orf44-SGK3, CACTIN, CALR3, CAMK2N1, CAPNS1, CAPZA1, CARHSP1, CARNS1, CAVIN3,
CBLN2, CCDC120, CCDC137, CCDC24, CCDC47, CCDC7, CCDC80, CCDC85B, CCER1, CCHCR1, CCNB1IP1, CCR10, CCT6A, CD14, CD300E, CD44, CD48, CD63, CD70, CDC25A, CDC37, CDC42EP2, CDCP1, CDIPT, CDK5R2,
CDKN1A, CDKN1C, CDKN2A, CDKN2B, CDNF, CDX4, CEACAM1, CEACAM5, CEACAM6, CEACAM7, CENPB, CENPW, CEP112, CEP170B, CEP85L, CFAP119, CFI, CFL1, CHCHD10, CHID1, CHML, CHPF, CHRM1, CHRNA10, CHST2,
CIB2, CIB3, CISD3, CITED4, CKB, CKMT1A, CKMT1B, CLCNKA, CLCNKB, CLDN14, CLDN23, CLDN3, CLEC11A, CLEC12B, CLEC3B, CNIH2, CNN3, COL18A1, COL1A1, COL4A2, COL5A1, COMMD3-BMI1, COMMD4, COMT, COPRS,
COQ8A, COX14, COX20, COX4I2, COX6A2, COX8C, CPA6, CPLANE2, CPN2, CPS1, CRACD, CRACDL, CREB3L3, CRH, CRLF1, CRYZL1, CSF2RB, CSF3R, CST3, CSTA, CTAG1A, CTAG1B, CTNS, CTPS2, CTRC,
CTSF, CTSL, CTSV, CUTC, CUX2, CXCL1, CXCL2, CXCL3, CXCL5, CXCL6, CYB5R3, CYC1, CYP2A13, CYP2A6, CYP2A7, CYP2B6, CYP2C18, CYP2C19, CYP2C9, CYP3A5, CYP4F3, CYP51A1, CYRIB, CYSTM1, CYTH2,
CYTH4, DAPK3, DAPP1, DAZ1, DAZ2, DAZ3, DAZ4, DAZL, DBN1, DCAF12L1, DCAF12L2, DCLRE1A, DDT, DDTL, DDX31, DDX39A, DECR2, DEFB1, DEGS1, DFFA, DHFR, DHFR2, DIPK2A, DKK1, DLAT,
DMAC1, DNAJB8, DNAJC24, DNAJC25, DNAJC25-GNG10, DNM3, DOCK11, DOHH, DPH1, DPP6, DPP7, DPYSL3, DR1, DRAM2, DRAP1, DSCC1, DYNC2I2, DYNC2LI1, EAF2, EBF4, ECH1, ECSIT, EEF2KMT, EFNB1, EFS,
EHD3, EID2, EIF2B4, EIF3J, ELK1, ELOB, ELP4, EMB, EMC6, EMC8, EMILIN1, ENTPD1, EPHX2, EPM2A, EPS8L2, ERCC5, ERGIC3, ERICH5, ERVFRD-1, ESRP2, ESX1, ETAA1, ETFA, EVA1B, EXOSC5,
F2RL3, F8A1, F8A2, F8A3, FADS1, FAM110B, FAM151B, FAM156A, FAM156B, FAM167B, FAM216A, FAM241A, FAM3A, FAM43A, FAM86B1, FAM86B2, FANCL, FAR1, FBLIM1, FBXL19, FBXO2, FCER1G, FCGR2A, FCGR2B, FCGR2C,
FCN1, FCN2, FERD3L, FFAR2, FGF21, FGFBP3, FGL2, FGR, FHL5, FIS1, FLCN, FLI1, FMO3, FNDC4, FOS, FOXB2, FOXD4, FOXD4L1, FOXD4L3, FOXD4L4, FOXD4L5, FOXD4L6, FOXE1, FOXE3, FOXI2,
FOXJ1, FRS3, FSCN1, FSTL3, FXYD1, FZD1, FZD7, GABBR1, GADD45GIP1, GALNTL6, GALR3, GAPDH, GARIN5A, GAS2L1, GATD3, GBP1, GBP2, GBP3, GBP5, GCA, GCKR, GDF15, GDPGP1, GFI1, GFM2,
GGT1, GGT2P, GGT3P, GGT6, GGTLC1, GGTLC2, GGTLC3, GIPR, GJB1, GJC3, GJD3, GKN2, GLRA2, GLRX3, GNAZ, GNG10, GNG11, GNG13, GNG3, GNGT1, GOLM1, GOLT1A, GOT1, GPC4, GPN2,
GPR135, GPR152, GPR22, GPR25, GPR55, GPT, GPT2, GPX2, GRIN3B, GSC2, GSTA1, GSTA2, GSTA3, GSTA5, GTF2A1L, GTF2B, GTF2F1, GUK1, H2AC12, H2BC5, H3C13, H3C14, H3C15, H3C2, HACD4,
HAP1, HAS1, HAX1, HBQ1, HCAR2, HCAR3, HDAC9, HDGFL2, HEATR3, HES1, HES6, HIGD1A, HIP1R, HKDC1, HLX, HMG20B, HMGCR, HNRNPAB, HNRNPLL, HOATZ, HOMER3, HOXD4, HPN, HPS6, HRG,
HRH2, HS3ST3A1, HSD11B1, HSD3B7, HSPA2, HSPB1, HSPB8, HTRA2, HYAL2, HYI, IAH1, ICA1L, IDUA, IGF1R, IGSF8, IHH, IKBIP, IL15RA, IL17C, IL36R, ILRUN, IMPDH2, INHBE, INKA1, INPP5D,
INPP5E, INSC, INSM1, INTS8, IQCB1, IRF2BP1, IRF2BPL, IRF3, IRGQ, IRX3, IRX5, ISCA2, ISCU, ISG15, ISLR, ISLR2, ITGA4, ITGAE, ITGB3, ITGB6, ITPRIP, ITPRIPL2, JAGN1, JAK2, JPH1,
JUP, KCNA7, KCNH2, KCNIP2, KCNK13, KCNK6, KCTD11, KCTD14, KDELR2, KEAP1, KIAA2013, KIF1C, KIF20B, KLB, KLHL13, KLHL34, KLHL8, KRT17, KRT19, KRT23, KRT83, KRTAP5-10, KRTAP5-2, KRTAP5-7, L1CAM,
LARP6, LAT2, LCE1B, LCE1C, LCE1E, LCE3A, LCE3B, LCE3C, LCE3D, LCE3E, LCK, LDOC1, LEMD3, LENG9, LGALS3BP, LGALS7, LGALS7B, LHFPL3, LILRA1, LILRA2, LILRA3, LILRA4, LILRA6, LILRB1, LILRB2,
LILRB5, LIPC, LMNTD2, LONP1, LOXL1, LPCAT3, LRFN3, LRG1, LRP10, LRP5, LRRC41, LRRTM4, LSM3, LSM4, LTBR, LTC4S, LYN, LYST, LZIC, LZTS3, MACROD1, MAF1, MAFA, MAGED1, MAGED2,
MAP3K6, MAP3K9, MAP7D1, MAPK3, MARCKSL1, MARK1, MARVELD1, MARVELD2, MASP2, MAT1A, MAZ, MBD1, MBLAC1, MBOAT7, MCEMP1, MCTP1, MDK, MED22, METAP1, METRNL, METTL5, METTL6, MFF, MFRP, MFSD1,
MICOS10-NBL1, MIEF2, MIF, MIOX, MIXL1, MLEC, MLF2, MLYCD, MMP13, MMP14, MMP20, MMP8, MNX1, MOCS2, MPIG6B, MPLKIP, MPV17L2, MRGPRG, MROH2A, MRPL11, MRPL18, MRPL24, MRPL34, MRPL40, MRPL41,
MRPS16, MRPS18B, MRPS24, MRPS7, MSC, MSRB3, MTERF1, MTFP1, MTHFS, MUC1, MUC6, MXRA7, MXRA8, MYDGF, MYLIP, MYOM3, MYORG, MZF1, MZT2A, MZT2B, NABP1, NBEAL2, NBL1, NCDN, NDN,
NDUFAB1, NDUFB6, NDUFB7, NDUFS3, NEDD9, NETO2, NEURL1, NEURL2, NFYA, NHERF2, NHLH2, NKX2-2, NKX6-3, NLRC3, NMB, NME4, NMRAL1, NMUR1, NOB1, NOTCH3, NPFF, NQO1, NR1I2, NRARP, NRBF2,
NRGN, NT5C1B, NT5C1B-RDH14, NT5C3B, NTN1, NUDC, NUDT22, NUS1, NXNL1, NYX, OBI1, OCEL1, OLFML3, ONECUT3, OPN3, OR2L13, OR5P3, OR8U3, OTUD1, OTUD3, OTUD6B, OVCA2, OXCT2, OXT, PACSIN2,
PACSIN3, PAH, PAICS, PAM16, PAN3, PAQR7, PCBD1, PCDHA4, PCDHAC2, PCDHB11, PCDHB12, PCGF5, PCOLCE, PCYT1B, PDCD5, PDE6G, PDF, PDHX, PDLIM7, PEPD, PEX19, PF4, PF4V1, PGAM1, PGAM4,
PGLS, PGP, PHETA2, PHKG1, PHLDA1, PI4K2B, PIAS1, PINK1, PIPOX, PKIG, PKN1, PLBD1, PLBD2, PLCD3, PLEC, PLEK, PLEKHA4, PLEKHJ1, PLIN4, PLOD2, PLP2, PLS3, PLXNC1, PM20D2, PNCK,
POLD4, POLR2M, POLR3C, POP5, POPDC3, POR, POU2AF1, POU2AF3, POU3F4, PPA1, PPAN, PPAN-P2RY11, PPBP, PPDPF, PPIC, PPM1D, PPM1J, PPP1R13L, PPP1R2, PPP1R27, PPP1R2B, PPP1R2P1, PPP1R35, PPP1R37, PPP1R3C,
PPP4C, PRAF2, PRC1, PRDM1, PRDX2, PRDX4, PRIM1, PRKAR2B, PRKCSH, PRMT6, PRODH2, PROS1, PROSER2, PRPF31, PRR16, PRR23A, PRR23B, PRR23C, PRR30, PRRG3, PRXL2C, PSG1, PSG3, PSG4, PSG6,
PSG7, PSG8, PSG9, PSMB5, PTCHD4, PTDSS2, PTGFR, PTGFRN, PTGS1, PTOV1, PTPRR, PTTG1IP, PUS7, PVRIG, QPCTL, QPRT, R3HCC1L, RAB14, RAB3D, RAB43, RAB5IF, RAB9A, RABGEF1, RAD23B, RAMP1,
RAMP2, RAPGEFL1, RARRES1, RASD1, RASIP1, RB1, RBBP7, RBMX, RBP1, RCN1, RCVRN, RDH10, RECQL, REEP1, REM1, RERG, REX1BD, REXO4, RFK, RHOD, RHOV, RIC1, RILP, RIMBP3, RIMBP3B,
RIMBP3C, RIN1, RINT1, RMI2, RNASE10, RNF114, RNF115, RNF208, ROGDI, ROM1, ROMO1, ROPN1L, ROR2, RP2, RPA3, RPE, RPEL1, RPL12, RPL18A, RPL39L, RPL9, RPP38, RPP40, RPRML, RPS17,
RPS6KA2, RRAD, RRAGA, RRAS, RRM1, RSKR, RTL8A, RTL8B, RTL8C, RTP1, RUFY1, RUSC1, S100A13, S100A16, S100A8, SAA1, SAA2, SAA4, SACK1G, SACK1H, SAMTOR, SCAMP4, SCAND1, SCCPDH, SCGB3A1,
SCLY, SCRT2, SCTR, SCX, SDR39U1, SECISBP2L, SELENOM, SENP3, SEPHS2, SEPTIN1, SERPINA6, SERPIND1, SERTM1, SETD1B, SETDB2, SFXN2, SFXN5, SGK3, SGPP2, SHISA5, SHROOM2, SIGMAR1, SIK1, SIN3B, SIPA1L2,
SIRT6, SIX5, SIX6, SKIC2, SLC11A1, SLC22A8, SLC24A4, SLC24A5, SLC25A23, SLC25A47, SLC25A48, SLC25A51, SLC25A52, SLC27A4, SLC2A14, SLC2A3, SLC33A2, SLC35A4, SLC35F3, SLC37A3, SLC39A10, SLC67A1, SLC6A17, SLC7A7, SLC9A9,
SLCO4A1, SLIT1, SLX1A, SLX1B, SMARCD2, SMIM14, SMIM7, SNCA, SNRPB2, SNRPD1, SNU13, SNX22, SOBP, SOD3, SOHLH1, SOWAHC, SOX12, SOX17, SOX18, SOX4, SPACDR, SPATA17, SPATA20, SPATA24, SPCS1,
SPEM2, SPINT1, SPNS1, SPON2, SPP1, SPSB3, SQSTM1, SRSF9, SRXN1, ST13, ST13P4, ST13P5, ST3GAL4, ST7, STARD10, STBD1, STC1, STON1, STON1-GTF2A1L, STON2, STUB1, SUCLA2, SULT1B1, SULT1C3, SULT1C4,
SURF6, SVBP, SYCN, SYF2, SYNDIG1L, SYNGR4, SYT4, TACSTD2, TAF10, TAF3, TAF6L, TAGLN, TAL1, TAL2, TAS2R1, TAX1BP3, TBL2, TCAIM, TCEAL1, TCEAL3, TCEAL5, TCIM, TEKT2, TENM2, TEX264,
TEX36, TFPT, TGFB1I1, TGIF2, TGM1, THY1, THYN1, TLNRD1, TLR2, TM2D3, TM4SF4, TMEM101, TMEM11, TMEM129, TMEM141, TMEM145, TMEM14A, TMEM154, TMEM160, TMEM164, TMEM170B, TMEM176A, TMEM179B, TMEM191B, TMEM191C,
TMEM198, TMEM200B, TMEM204, TMEM208, TMEM215, TMEM219, TMEM256, TMEM52B, TMEM53, TMEM61, TMEM71, TMEM82, TMIE, TMUB1, TMUB2, TMX4, TNFRSF12A, TNFRSF13C, TNFRSF1B, TNK1, TOB2, TOMM5, TPD52L3, TPI1, TPP2,
TPPP3, TPST2, TRA, TRAC, TRADD, TRAF2, TRAPPC1, TREM1, TREML1, TRIP10, TRIP6, TRNP1, TRUB2, TSKU, TSPAN1, TSPAN33, TSPAN6, TST, TSTD3P, TTC22, TTLL1, TTR, TUBA1B, TUBA4A, TUBB6,
TUFM, TUSC1, TUSC2, TXN2, TXNRD1, TYW1, TYW1B, TYW3, UBALD1, UBD, UBE2I, UBL4A, UBQLN2, UBQLNL, UCP2, UFSP1, UGT1A10, UGT1A7, UGT1A8, UGT1A9, UNC13D, UPK3B, UQCC3, UQCRC1, UQCRH,
UQCRHL, UQCRQ, USH1G, UTP14A, UTP14C, UXT, VAMP7, VARS1, VASH1, VASN, VCPKMT, VDAC1, VIP, VKORC1, VNN1, VPS26A, VPS33A, VSIG10, VSIG8, VSIR, VSTM2A, VTI1B, VWC2, WARS2, WDR13,
WDR81, WDR88, WSB2, XK, XRCC3, YARS1, YIPF2, YIPF3, YPEL4, ZBTB25, ZBTB45, ZBTB9, ZCCHC3, ZDHHC16, ZDHHC17, ZDHHC19, ZFPM1, ZFYVE26, ZIC3, ZMYND11, ZNF117, ZNF124, ZNF136, ZNF205, ZNF267,
ZNF358, ZNF395, ZNF428, ZNF490, ZNF579, ZNF595, ZNF622, ZNF670, ZNF708, ZNF716, ZNF718, ZNF726, ZNF728, ZNF732, ZNF764, ZNF768, ZNF836, ZNF841, ZNF878, ZNF90, ZNHIT2

Set: PMC5533759-41598 2017 7161 MOESM5 ESM.xls-S4A-Table S4A List Of Hepatic Genes That Were Differentially 1 5 Fold Up- Or Down-Regulated Genes In Between NR And R In Indian Cohort
Study: PMC5533759
